Phosphoribosylaminoimidazolecarboxamide formyltransferase (ATIC)
Therapeutic Target Database, literature-reported target

Gene: ATIC
Synonyms: PURH; OK/SW-cl.86; Bifunctional purine biosynthesis protein PURH
Class: Methyltransferase
Function: Bifunctional enzyme that catalyzes 2 steps in purine biosynthesis.

Drugs by highest clinical status
Investigative: NSC-30171 (inhibitor); NSC-45592 (inhibitor); NSC-47729 (inhibitor); NSC-26699 (inhibitor); NSC-37173 (inhibitor); NSC-58046 (inhibitor); NSC-37031 (inhibitor); NSC-324572 (inhibitor); NSC-126445 (inhibitor); FAICAR (inhibitor); NSC-292213 (inhibitor); NSC-88915 (inhibitor)
